methylglyoxal reductase (NADPH) (acetol producing) activity
Escherichia coli K-12, Gene Ontology annotations

Catalysis of the reaction: hydroxyacetone + NADP+ = H+ + methylglyoxal + NADPH.

Identifier: GO:1990002
Synonyms: methylglyoxal reductase (NADPH-dependent, acetol producing)
Parent terms: is a oxidoreductase activity, acting on the CH-OH group of donors, NAD or NADP as acceptor
Aspect: molecular function
Evidence codes: EXP inferred from experiment; IBA biological aspect of ancestor; IDA direct assay; IEA electronic annotation

Genes annotated directly (5):
- dkgA (methylglyoxal reductase DkgA): enables, EXP PMID:16077126; IEA
- yeaE (methylglyoxal reductase YeaE): enables, EXP PMID:16077126
- gpr (L-glyceraldehyde 3-phosphate reductase): enables, EXP PMID:16077126; IEA
- dkgB (methylglyoxal reductase DkgB): enables, IDA PMID:16077126; IBA; IEA
- yqhD (NADPH-dependent aldehyde reductase YqhD): enables, IDA PMID:20543070; IBA
